Organism: Homo sapiens
Source: miEAA, GO Annotations indirect mature

microRNAs (10):
- hsa-miR-29a-3p
- hsa-miR-4424
- hsa-miR-4668-3p
- hsa-miR-4698
- hsa-miR-4735-5p
- hsa-miR-4760-3p
- hsa-miR-520a-5p
- hsa-miR-525-5p
- hsa-miR-548c-3p
- hsa-miR-8063

microRNA set: amylin receptor activity (GO:0097643)
